Gene set: pellino
Species: Homo sapiens
Database: Harmonizome dataset GeneRIF Biological Term Annotations
Set type: biological term
Association: gene-biological term associations from literature-supported statements describing functions of genes
Measurement: association by literature curation

Genes (10):
IKBKB, IL1A, IRAK1, IRAK4, MAP3K7, NFKB1, PELI1, PELI2, PELI3, TRAF6
